Organism: Homo sapiens
Source: ChEA3 tissue library, lung
Content: genes co-expressed with the factor in samples of this tissue

Co-expressed genes (300):
CACNA1A, AC000367.1, MOGAT3, RSKR, TTC39C, CTD-2299E8.1, ZNF280B, RP3-455H14.1, RSRC1, WIPF3, PIGX, RP11-703I16.3, TRIM59, ZNG1E, ZNF268, TRIM72, PPM1N, KLHL30, RBM22P2, SLC17A8, PCNX2, OR8B7P, SLC2A4, NR6A1, PLD5,
RP11-334E6.2, U2AF1L4, LLNLF-187D8.1, SSH1, BROX, RP11-820K3.2, ZNF546, SPATA4, LRRC4C, ZNF333, DCLRE1C, PDZD7, ARID3A, PRCP, ZNF570, GPR83, ZC2HC1C, KLLN, NOG, EEF1A1P31, SPATA17, AC013470.6, CYCSP35, NEK8, CT55,
SLC30A7, SLC26A4, AC091493.1, MEMO1, ACSL6, HTATSF1P1, RP11-484L7.1, ZBTB20, DR1, ZNF483, PDE11A, RBFOX3, MARVELD3, KXD1, RP5-994D16.11, COMMD4, LYPD4, ZNF527, FGF12, FBXL17, HNRNPA1P40, KCNJ3, SLC35F1, ENPP1, CRPPA,
MYADML, ZDHHC15, SLC4A1, SLC60A2P1, RPS14P4, PLEKHA3, MIXL1, NKX3-1, DPP6, RP11-111M22.2, LPIN3, ACVR2A, NUDT19, PCDHGA10, GTF2H5, SHROOM1, GPLD1, CADPS, ZSCAN4, COL19A1, CACNA1E, AMER3, ZNF836, KCNMB1, DAAM1,
ME2, PPARA, GPALPP1, SUZ12P1, NTNG1, CEP41, RP11-324H7.1, SCN2B, METTL16, MDGA2, MIA2, RAB2B, GDPGP1, STXBP4, GCNT4, RP1-34L19.1, ZNF320, STK31, RP4-569D19.5, RIC3, SP9, ZNF557, PLAG1, PIAS2, PGBD4,
LGI1, INTS6, EFR3B, SULT1A1, CCNB3P1, C10orf67, SLITRK1, LRRC37A, PCSK6, TNRC6B, BTBD9, FADS3, ZNF969P, EMX2, XKR4, MCOLN3, CNR2, CNKSR2, SLC36A2, ZNF891, CTD-2521M24.4, BCDIN3D, RP11-296E7.1, COMP, SLC3A1,
MRPS23, DNASE1, GPM6B, FAM124A, ABHD18, MTND5P27, FAM234B, ZNF426, RP11-480O10.2, FAM76A, CDKL1, SCUBE1, PRAMEF17, RP11-503N18.5, SDC3, RP11-123C21.2, PCDHB1, RHD, TRIM41, TMEM68, DENND4A, TIPE1, ADNP, GBP1P1, MYH7B,
RPGRIP1L, SHOX, UBE2D4, KSR2, RP4-791C19.1, OR7E126P, STK33P1, TIMM50, DCUN1D3, RYR3, LRRC19, EIF5A2, HMGN1P14, ZNF70, KIAA1210, ZSWIM1, RGS9, RPL12P40, RP11-451G4.2, PPP3CA, MIX23, OSBPL6, SLITRK5, RP13-395E19.2, RRN3P3,
RP11-113I24.1, FAM184B, NOX4, ZNF26, CH17-39B16.5, PCDHGB6, FOXP2, HNRNPA1P54, FPGT-TNNI3K, BPNT1, MTHFD2P1, NPM1P11, BTBD7P1, UBTFL8, FAABTP, MS4A10, SFI1, NPAS3, B3GAT2, THRB, CHST6, SLC25A45, PER2, SCYL3, EFCAB11,
AC136352.2, FBXO48, TNFRSF13C, ZNF419, KLHL34, GRIN2A, RNF122, ZNF578, PDGFA, ZNF414, ZNF66, ZNF652, HOMER2, KAT7, OR7E55P, SLX4IP, GDAP2, RP11-428P16.2, RP11-93O17.2, GOLGA6L17P, ANKS1B, SEPTIN14, TOX4, LMOD3, UBTFL11,
PLCE1, CTD-2547E10.3, C3orf70, BCORP1, WBP2NL, KMT5AP1, RBBP5, HYKK, RP4-673D20.6, RO60, RP11-566K19.11, GUSBP9, SRSF6, RRP15, C16orf54, TRIML2, PARD6B, SERAC1, NUDT6, SLC30A4, RP11-1198D22.1, CDIN1, ANKS4B, RP11-179A10.2, CCNC,
SLC41A2, SYT14, BAP1, GABBR2, ZNF200, FAM110B, SEC63P2, CNTLN, LCMT2, TUBGCP4, ZNF385D, FBXL20, CNGB1, IL5RA, CICP27, SENP5, RP11-462H3.2, USF1, SLC18A1, TSLIG1, KIN, RP11-532L16.1, ZC3H8, PRKN, GPATCH2

Transcription factor: THAP5 (THAP domain containing 5)
